# absent outer ear

Organism: Mus musculus
Source: Mouse Genome Informatics, Mammalian Phenotype annotations of single-gene genotypes

absence of the auricles or external acoustic meatus

Genes whose perturbation gives this phenotype (9):
- Edn1 (endothelin 1): Edn1<tm1Utj>/Edn1<tm1Utj> PMID:8152482
- Eya1 (EYA transcriptional coactivator and phosphatase 1): Eya1<tm1Rilm>/Eya1<tm1Rilm> PMID:10471511
- Foxi3 (forkhead box I3): Foxi3<tm1.2Akg>/Foxi3<tm1.2Akg> PMID:24650709; Foxi3<em1Ybz>/Foxi3<em1Ybz> PMID:37041148
- Frem2 (Fras1 related extracellular matrix protein 2): Frem2<my-F11>/Frem2<my-F11> PMID:16087869
- Hoxa2 (homeobox A2): Hoxa2<tm1Ipc>/Hoxa2<tm1Ipc> PMID:16221728; Hoxa2<tm1Mrc>/Hoxa2<tm1Mrc> PMID:10529419; Hoxa2<tm1Grid>/Hoxa2<tm1Grid> PMID:11578867
- Irf6 (interferon regulatory factor 6): Irf6<Gt(OST398253)Lex>/Irf6<Gt(OST398253)Lex> PMID:17041601
- Pax8 (paired box 8): Pax8<tm1Pgr>/Pax8<tm1Pgr> PMID:14981357
- Tbx1 (T-box 1): Tbx1<tm1Pa>/Tbx1<tm1Pa> PMID:11242110
- Tfap2a (transcription factor AP-2, alpha): Tfap2a<tm1Will>/Tfap2a<tm1Will> PMID:8622766; Tfap2a<tm1Jae>/Tfap2a<tm1Jae> PMID:8622765

Further genes annotated to more specific terms (1):
Chuk

Identifier: MP:0005579
Parent terms: is a abnormal outer ear morphology
Child terms with annotated genes: anotia (3)
